snRNA binding
Xenopus laevis, Gene Ontology annotations

Binding to a small nuclear RNA (snRNA).

Identifier: GO:0017069
Synonyms: small nuclear RNA binding
Parent terms: is a RNA binding
Child terms with annotated genes: U6 snRNA binding (3); U1 snRNA binding (4); U2 snRNA binding (2); U4atac snRNA binding (2); U5 snRNA binding (1); 7SK snRNA binding (2)
Aspect: molecular function
Evidence codes: IEA electronic annotation; ISS sequence or structural similarity

Genes annotated directly (3):
- ncbp2.L (nuclear cap binding protein subunit 2 L homeolog): enables, ISS
- hexim1.L (hexamethylene bis-acetamide inducible 1 L homeolog): enables, IEA
- hexim1.S (hexamethylene bis-acetamide inducible 1 S homeolog): enables, IEA

Further genes annotated to more specific terms (13):
ddx21.L, ddx21.S, mettl16.L, prpf31.S, prpf8.S, rbm22.S, snrnp70.L, snrnp70.S, snrpa.S, snrpa1.L, snrpa1.S, snrpc.S, snu13.S
